Pathway: BIOCARTA_ACH_PATHWAY
Species: Rattus norvegicus
Database: MSigDB C2, Enrichment Map gene sets
Note: members projected from human orthologs

Genes (13):
- Ptk2b (protein tyrosine kinase 2 beta)
- Ywhah (tyrosine 3-monooxygenase/tryptophan 5-monooxygenase activation protein, eta)
- Chrnb1 (cholinergic receptor nicotinic beta 1 subunit)
- Pik3r1 (phosphoinositide-3-kinase regulatory subunit 1)
- Musk (muscle associated receptor tyrosine kinase)
- Akt1 (AKT serine/threonine kinase 1)
- Bad (BCL2-associated agonist of cell death)
- Pik3cg (phosphatidylinositol-4,5-bisphosphate 3-kinase, catalytic subunit gamma)
- Tert (telomerase reverse transcriptase)
- Chrng (cholinergic receptor nicotinic gamma subunit)
- Faslg (Fas ligand)
- Rapsn (receptor-associated protein of the synapse)
- Foxo3 (forkhead box O3)
